RNA accumulation: decreased (part 1 of 3)
Saccharomyces cerevisiae S288C, Saccharomyces Genome Database phenotype annotations

Abundance of a specified RNA or class of RNAs.

Child terms with annotated genes: RNA accumulation: decreased (amitrole) (1); RNA accumulation: decreased (Calcofluor White) (2); RNA accumulation: decreased (tunicamycin) (2); RNA accumulation: decreased (methyl methanesulfonate) (7); RNA accumulation: decreased (KP1019) (2); RNA accumulation: decreased (hydroxyurea) (5); RNA accumulation: decreased (5-fluorouracil) (1); RNA accumulation: decreased (glucitol) (1); RNA accumulation: decreased (edelfosine) (1); RNA accumulation: decreased (2NM-PP1) (1); RNA accumulation: decreased (sodium chloride) (4); RNA accumulation: decreased (cantharidin) (1); RNA accumulation: decreased (isobutanol) (1); RNA accumulation: decreased (nicotinamide) (1); RNA accumulation: decreased (sodium arsenite) (1); RNA accumulation: decreased (1,4-dithiothreitol) (1); RNA accumulation: decreased (allyl alcohol) (1); RNA accumulation: decreased (1-NM-PP1) (1); RNA accumulation: decreased (hydrogen peroxide) (4); RNA accumulation: decreased (aluminium trichloride) (1); RNA accumulation: decreased (calcium dichloride) (1); RNA accumulation: decreased (polyhexamethylene biguanide) (1); RNA accumulation: decreased (4-oxopentanoic acid) (1); RNA accumulation: decreased (sirolimus) (1); RNA accumulation: decreased (acetic acid) (4); RNA accumulation: decreased (vanillin) (1); RNA accumulation: decreased (furfural) (1)

Genes whose perturbation gives this phenotype (415):
- NOP8: repressible, classical genetics PMID:9891085
- RAD7 (UV-damaged DNA-binding protein RAD7): null, classical genetics PMID:20042611
- FKH2: null, classical genetics, alpha-factor block release, G2-specific cell cycle expression altered with decreased and delayed induction PMID:10899128; null, classical genetics, alpha-factor block release, reduced levels of CLB2 mRNA at all time intervals PMID:10747051
- DBP8: repressible, classical genetics PMID:11222764
- TOA2 (transcription initiation factor IIA subunit gamma): repressible, classical genetics PMID:7862117
- RVS161: null, classical genetics, alpha-factor, mating pheromone induction of SLT2 abolished PMID:12878605
- VTC3: null, systematic mutation set PMID:25009170
- UTP23: repressible, classical genetics PMID:16769905; conditional, classical genetics, elevated temperature (37°C), 18S rRNA reduced relative to wt; 8.1% PMID:18439903
- STB1: null, classical genetics, alpha-factor block release, peak levels 30 minutes post release are decreased PMID:18794370
- CWC2: repressible, classical genetics PMID:19435883
- RRN9: conditional, classical genetics, elevated temperature (36°C) PMID:1871118
- RGT1: null, systematic mutation set PMID:25009170
- MRPL32: null, systematic mutation set PMID:25009170
- KRI1: repressible, classical genetics PMID:11027267
- STE20: overexpression, classical genetics, anaerobic conditions, mimicked by hem1 null, also observed for DAN1-lacZ PMID:19793923
- GPB2: null, classical genetics, glucose, 2.5-fold reduction in the expression of a HAP4 promoter driven lacZ reporter in glucose-grown cells PMID:33901283; null, classical genetics, glucose, 4-fold reduction in the expression of a HAP4 promoter driven lacZ reporter in glucose-grown cells PMID:33901283
- DSC3: null, systematic mutation set PMID:25009170
- RSA1: null, classical genetics, accumulation of reduced levels of U14 (snR128) and U3 (snR17a/b) snoRNAs PMID:18268104; null, classical genetics, accumulation of reduced levels of mature U3 snoRNA, and truncated U3 snoRNA, with corresponding accu PMID:18268104; null, classical genetics PMID:25170085
- ASG1: null, systematic mutation set PMID:25009170
- NNR2: null, systematic mutation set PMID:25009170
- BUR2: null, classical genetics, decreased levels of TLC1 RNA PMID:34781413
- YOR034C-A: null, systematic mutation set PMID:25009170
- EAF1: null, classical genetics PMID:18212047
- FAR1: null, classical genetics, alpha-factor, mating pheromone induction of SLT2 abolished PMID:12878605
- WSC3: null, classical genetics, cells treated with zymolyase, slight decrease in the induction of CRH1 after zymolyase treatment PMID:18184748
- PDR1: null, classical genetics PMID:8861209
- RPC31: repressible, classical genetics PMID:2201900
- IRA2: null, classical genetics, glucose, significant reduction in the expression of a CAT8 promoter driven lacZ reporter in glucose-grown cel PMID:33901283; null, classical genetics, glucose, significant reduction in the expression of a HAP4 promoter driven lacZ reporter in glucose-grown cel PMID:33901283; null, classical genetics, glucose, significant reduction in the expression of an ADR1 promoter driven lacZ reporter in glucose-grown ce PMID:33901283; 3 more
- UTP25: repressible, classical genetics PMID:20528918; repressible, classical genetics PMID:20884785
- LPD1: null, classical genetics, expression not more than two fold less than wildtype PMID:16361226
- SNF7: null, classical genetics, cells were shifted from high (5%) to low (0.1%) glucose medi, SUC2 mRNA levels increased in the mutant to a much lesser extent than in wild type cells following t PMID:18806212
- MRD1: repressible, classical genetics PMID:11884397
- NOP12: null, classical genetics PMID:11452019
- SFG1: null, classical genetics, YP-GAL (2% galactose), ~1.7-fold decrease in the expression of FLO11 mRNA PMID:32665277
- GND1: null, classical genetics, glucose-containing, downregulation of ZWF1 mRNA in comparison to wt after 12 hours in glucose-containing media during fe PMID:39273244
- YSH1: conditional, classical genetics, elevated temperature (37°C) PMID:18971324
- ATP25 (Atp25p): conditional, classical genetics, elevated temperature (37°C), mature ATP9 mRNA is lost at elevated temperature, although other mRNAs and the ATP9 precursor transc PMID:18216280; unspecified, classical genetics PMID:18216280
- CUP2: reduction of function, classical genetics PMID:3043194
- HOS2: null, classical genetics PMID:38783136
- VMA6: null, classical genetics, glucose, 2-fold or greater reduction in the expression of a HAP4 promoter driven lacZ reporter in glucose-gro PMID:33901283
- STM1 (Stm1p): null, classical genetics, 75% reduction in the levels of unprocessed 35S rRNA in untreated cells and in cells exposed to TORC1 PMID:40315826; null, classical genetics, ~10% reduction in the levels of 18S rRNA in the null mutant; further reduced by ~40% upon TORC1 inhi PMID:40315826; null, classical genetics, ~20% reduction in the levels of 25S rRNA in the null mutant; further reduced by ~40% upon TORC1 inhi PMID:40315826
- IRE1: null, classical genetics, 5-fold downregulation of KAR2 mRNA relative to wt PMID:36757110; null, classical genetics, ~2.5-fold downregulation of ATG8 mRNA relative to wt cells PMID:36757110
- IPI1: repressible, classical genetics PMID:14759368; conditional, classical genetics, elevated temperature (37°C), decreased levels of mature 5.8S rRNA and increased 7S pre-rRNA; some increase in 23S pre-RNA; indica PMID:15528184
- NAF1: repressible, classical genetics PMID:12242285; repressible, classical genetics PMID:12228251; repressible, classical genetics PMID:12515383
- BCY1: null, classical genetics, glucose, significant reduction in the expression of a HAP4 promoter driven lacZ reporter in glucose-grown cel PMID:33901283; null, classical genetics, raffinose, significant reduction in the expression of a HAP4 promoter driven lacZ reporter in raffinose-grown c PMID:33901283
- ARO8: null, homozygous diploid, >5-fold decrease in the expression of FLO family members: FLO1, FLO5, FLO8, FLO9 and FLO10, while FL PMID:33852023; null, homozygous diploid, >5-fold downregulation of TPS1, TPS2 and TPS3 mRNAs, as assayed by qRT-PCR PMID:33852023; null, homozygous diploid, significant downregulation of FKS1, FKS2 and FKS3 mRNAs, with FKS3 downregulated >5-fold, as assayed PMID:33852023
- RPC11: repressible, classical genetics PMID:9869639
- UTP9 (Utp9p): repressible, classical genetics PMID:12068309; repressible, classical genetics PMID:15489292
- SWI6: null, classical genetics, cadmium dichloride (30μM), complete inhibition of PIR3 mRNA induction in response to treatment with cadmium, a cell wall remode PMID:32859590; null, classical genetics, cadmium dichloride (30μM), complete inhibition of induction of CLN1 mRNA in response to treatment with cadmium, a cell wall rem PMID:32859590; null, classical genetics, cadmium dichloride (30μM), complete inhibition of induction of CLN2 mRNA in response to treatment with cadmium, a cell wall rem PMID:32859590; 7 more
- MBP1 (transcription factor MBP1): null, classical genetics, reduced expression of SRL3 mRNA in the null mutant; mbp1-Δ swi4-Δ double mutant shows an additive ef PMID:39285615
- RPB8: conditional, classical genetics PMID:11486042
- VPS20: null, systematic mutation set PMID:25009170
- URB1: repressible, classical genetics PMID:15242642; reduction of function, classical genetics, elevated temperature (37°C), reduction in levels of 20S pre-rRNA precursor of 18S rRNA PMID:15208443; reduction of function, classical genetics, elevated temperature (37°C), reduction in the steady state levels of 25S rRNA PMID:15208443; 4 more
- PBP1: null, classical genetics, YPGL, promoter-driven decrease in expression of gluconeogenesis (PCK1, 5.1-fold; FBP1, 2.0-fold) and glyox PMID:33984024; null, classical genetics, YPGL, significant decrease in the expression of genes encoding mitochondrial matrix proteins, such as IBA5 PMID:33984024; null, classical genetics, YPGL, significant decrease in the expression of genes encoding mitochondrial tRNA synthetases, such as MSY PMID:33984024; 3 more
- NAN1 (Nan1p): repressible, classical genetics PMID:12068309; repressible, classical genetics PMID:15489292
- THO2: null, classical genetics PMID:17960421
- DRS1 (putative ATP-dependent RNA helicase): conditional, classical genetics, reduced temperature (13°C) PMID:1454790
- UPS1: null, classical genetics, downregulated mRNA levels of canonical mt-nucleoid proteins in the absence of stress including: ACO1 PMID:37222845; null, classical genetics, downregulation of DNA damage checkpoint genes such as: DBP11, DDC1, MEC1, PDS1, RAD9, RAD24 and RAD5 PMID:37222845; null, classical genetics, UVC (240J/m2), downregulated mRNA levels of canonical mt-nucleoid proteins including: ACO1, ATP1, HSP60, KGD2, LPD1 PMID:37222845; 1 more
- AAN1: null, classical genetics, significant decrease in the transcript levels of ILV2, which encodes a protein involved in branched- PMID:35577788; null, classical genetics, significant decrease in the transcript levels of ILV3, which encodes a protein involved in branched- PMID:35577788; null, classical genetics, significant decrease in the transcript levels of ILV5, which encodes a protein involved in branched- PMID:35577788; 3 more
- TAF11: conditional, classical genetics, elevated temperature (37°C), rapid drop in mRNA levels of RPS4, DED1, HTA2 and ACT1 also noted PMID:10521393; conditional, classical genetics, elevated temperature (37°C) PMID:12840001
- TSR4: conditional, classical genetics, elevated temperature (37°C), 18S rRNA reduced relative to wt; 9.1% PMID:18439903
- UTP8: repressible, classical genetics PMID:12068309; repressible, classical genetics PMID:15489292
- RRP15: repressible, classical genetics PMID:15769876
- ESA1: conditional, classical genetics, elevated temperature (37°C) | alpha factor block release, CDC21 mRNA levels do not oscillate in contrast to wt cells where CDC21 mRNA levels are induced 15 mi PMID:35735140; conditional, classical genetics, elevated temperature (37°C) | alpha factor block release, RNR1 mRNA is induced at normal levels 15 min after alpha factor removal but remains unusually stable PMID:35735140; conditional, classical genetics, elevated temperature (37°C) | alpha factor block release, SVS1 mRNA levels do not oscillate in contrast to wt cells where SVS1 mRNA levels are induced 15 min  PMID:35735140; 1 more
- HXK2: null, classical genetics, HXT1 mRNA levels are down-regulated 3-fold in the null mutant relative to wt PMID:38697344
- BNI1: null, classical genetics, alpha-factor, mating pheromone induction of SLT2 abolished PMID:12878605
- VID24: null, systematic mutation set PMID:25009170
- MOB2: null, classical genetics, decreased expression of several Ace2p-regulated genes including CTS1, SCW11, DSE1, DSE2, DSE3 and DS PMID:12972564
- RPO21: conditional, classical genetics, elevated temperature (36°C), decreased accumulation of RPO21, RPB2, DED1, and HIS3 mRNAs PMID:3299050
- AZF1: null, classical genetics, glucose, decreased expression of genes involved in carbon metabolism and/or energy production, including SIP4 PMID:16467472; null, classical genetics, glycerol-lactate, decreased expression of genes involved in cell wall organization and biogenesis and cell surface pro PMID:16467472
- OAF1: null, classical genetics, glycerol and oleic acid (YPGO) containing media, oleate-induction absent, compared to 5- to 6-fold induction in the wild-type control PMID:10639339; null, classical genetics, glycerol and oleic acid (YPGO) containing media, oleate-induction absent, compared to 5-fold induction in the wild-type control PMID:8662598; unspecified, classical genetics, glycerol and oleic acid (YPGO) containing media, oleate-induction absent, compared to 8-fold induction in the wild-type control PMID:8972187; 3 more
- RHO5: null, classical genetics, SGAL (2% galactose), 2.5-fold reduction expression of FUS1-lacZ, indicative of reduced activity of the fMAPK pathway PMID:32665277
- RIM20: null, classical genetics, decreased expression of PMR1 irrespective of calcium-induced stress (0.2 M CaCl2), where both mutant PMID:32891431
- SRN2: null, classical genetics, expression not more than two fold less than wildtype PMID:16361226
- UTP10: repressible, classical genetics PMID:12068309; repressible, classical genetics PMID:15489292
- CHO2: null, large-scale survey PMID:16027361
- CDC73: null, classical genetics, large decrease in the expression of AIF1 mRNA relative to wt cells PMID:38467538
- HYP2: conditional, classical genetics, elevated temperature (37°C), depletion increased total RNA levels, and half-life estimations indicate stabilization of most trans PMID:42171687
- DEP1: null, classical genetics, glucose, 2-fold or greater reduction in the expression of a HAP4 promoter driven lacZ reporter in glucose-gro PMID:33901283; null, classical genetics, late stationary, reduced induction of β-galactosidase, an indicator of a reduction in ATG32 promoter activity; result PMID:36283334
- ATG1: null, classical genetics, marked decrease in expression levels of RGD1 mRNA prior to nitrogen starvation PMID:40365021; null, classical genetics, marked decrease in expression levels of WHI5 mRNA prior to nitrogen starvation PMID:40365021
- MTM1: null, classical genetics, significant decrease in the levels of ZAP1 mRNA; further decreased by increasing concentrations of Z PMID:33872833; null, classical genetics, significant decrease in the levels of ZRT1 mRNA; further decreased by increasing concentrations of Z PMID:33872833
- RAD6: null, classical genetics, highly downregulated PMID:16361226; null, classical genetics, decreased steady state levels of CDC13 mRNA, which encodes a telomere maintenance factor and subunit PMID:36416860; null, classical genetics, decreased steady state levels of EST2 mRNA, which encodes a telomerase subunit PMID:36416860; 2 more
- SKI6: conditional, classical genetics PMID:9566888
- VHR2: null, classical genetics PMID:31954176
- SLX5: null, classical genetics, reduction in the levels of CTT1 mRNA relative to wt on day 7 of aging PMID:39730145; null, classical genetics, reduction in the levels of MSN4 mRNA mRNA relative to wt on day 7 of aging PMID:39730145
- YPK9: null, classical genetics, down-regulation of mRNA of genes that encode canonical component proteins of mt-nucleoids including: PMID:34524607; null, classical genetics, down-regulation of the CTA1 mRNA, encoding catalase, in unstressed conditions PMID:34524607; null, classical genetics, down-regulation of the MXR1 mRNA, encoding methionine-s-sulfoxide reductase, in unstressed cells PMID:34524607
- PGD1: null, classical genetics, cells induced with galactose PMID:9409823; null, classical genetics, high phosphate (7.5 mM) PMID:9409823; null, classical genetics, decreased expression of genes involved in NADPH production relative to wt including: ZWF1, SOL3, SOL PMID:39082808; 1 more
- CDC34: repressible, classical genetics PMID:18463149
- SRP14: null, classical genetics PMID:7925282
- FLO8: null, systematic mutation set PMID:25009170
- PHO86: null, classical genetics, EAF1 mRNA level significantly decreased ~1.8 fold relative to wt cells PMID:32462239
- TAF10: conditional, classical genetics, elevated temperature (37°C) PMID:10383379; conditional, classical genetics, elevated temperature (37°C) PMID:12840001
- CEM1: null, classical genetics, mitochondrial tRNA processing by RNAse P is generally impaired, including processing of tRNAs from t PMID:18779316
- PDE2 (3',5'-cyclic-nucleotide phosphodiesterase PDE2): null, classical genetics, 4.3-fold reduction in the levels of YRO2 mRNA relative to wt using a lacZ reporter PMID:39065219; null, classical genetics, 8-fold reduction in the levels of YGP1 mRNA relative to wt using a lacZ reporter PMID:39065219
- HHO1: null, classical genetics PMID:11574687
- SKM1: overexpression, classical genetics, anaerobic conditions, mimicked by hem1 null, also observed for PDR11-lacZ PMID:19793923
- GEP3: null, classical genetics PMID:22621929
- YAP1: null, classical genetics, acetic acid (4.2g/L) PMID:38539794
- AAG1: overexpression, classical genetics, downregulated expression of RMD9 mRNA relative to wt PMID:38713053; overexpression, classical genetics, reduced expression of HAP4 mRNA relative to wt PMID:38713053
- IPK1: null, large-scale survey PMID:16027361
- MCT1: null, classical genetics, mitochondrial tRNA processing by RNAse P is generally impaired, including processing of tRNAs from t PMID:18779316
- SHQ1: repressible, classical genetics PMID:12228251
- ELP4: null, systematic mutation set PMID:25009170
- FZF1: null, classical genetics, MAHMA NONOate (NOC-9) (0.5mM), nitric oxide-induced transcription of the SSU1 mRNA is abolished in the null mutant treated with NOC PMID:34245655; null, classical genetics, MAHMA NONOate (NOC-9) (0.5mM), nitric oxide-induced transcription of the YHB1 mRNA is abolished in the null mutant treated with NOC PMID:34245655; reduction of function, classical genetics, transcription of YHB1 mRNA is decreased in the mutant with the five zinc-finger mutated, and is also PMID:34245655
- RIX1: repressible, classical genetics PMID:14759368; conditional, classical genetics, elevated temperature (37°C), decreased levels of mature 5.8S rRNA and increased 7S pre-rRNA; some increase in 35S pre-RNA; indica PMID:15528184
- MET4: null, classical genetics, sulfur starvation, reduction in the transcription of ATG1, ATG8, ATG9 and ATG41 mRNAs relative to wt cells after sulfur PMID:39138175
- NAR1: repressible, classical genetics, depletion of NAR1 results in reduced levels of 25S and 18S rRNA compared to wt cells, with 25S rRNA  PMID:41231949
- NAB2: null, classical genetics, larger effect on mRNAs with shorter half lives; effect mediated by the nuclear exosome PMID:26119729
- NFS1: repressible, classical genetics, depletion of NPS1 results in reduced levels of 25S and 18S rRNA compared to wt cells, with 25S rRNA  PMID:41231949
- WHI5: unspecified, classical genetics, α-factor, significant reduction in the levels of CLN2 mRNA during α-factor arrest in the hypo-phosphorylated m PMID:38749424
- ALD4 (aldehyde dehydrogenase (NADP(+)) ALD4): null, classical genetics, significant decrease in the expression of ADH2 mRNA relative to wt, as measured by qPCR PMID:39462103; overexpression, classical genetics, significant decrease in the expression of ADH1 mRNA relative to wt, as measured by qPCR PMID:39462103
- HEK2: null, classical genetics, increased decay rate suggests regulation of mRNA stability through binding to CNN repeats in coding  PMID:18805955
- MRT4: null, classical genetics, significant down-regulation of PAH1 mRNA in nucleolar expansion mutants PMID:32973112
- SKI7: overexpression, classical genetics PMID:10074137
- RPH1: null, classical genetics, downregulation of many genes including SNR38, SNR59 and SNR67 snoRNAs in the absence of NaCl stress PMID:40930238
- SPO12: null, classical genetics, significant down-regulation of PAH1 mRNA in nucleolar expansion mutants PMID:32973112
- SLN1: null, homozygous diploid PMID:11097841
- RPN4: null, classical genetics, highly downregulated PMID:16361226; null, classical genetics, down-regulation of BLM10 mRNA in log phase cells relative to wt, and an even greater reduction in BL PMID:32861419; null, classical genetics, significant reduction in the levels of PRE1 mRNA in the null mutant compared to wt PMID:42666081; 3 more
- PEX3 (Pex3p): null, classical genetics, reduced levels of TDH1 and TDH2 mRNAs in the null mutant PMID:41612055
- EBP2: conditional, classical genetics, elevated temperature (37°C) PMID:21822217
- UTP13: repressible, classical genetics PMID:12068309; repressible, classical genetics PMID:15489292
- PIP2: null, classical genetics, glycerol and oleic acid (YPGO) containing media, oleate-induction absent, compared to 5- to 6-fold induction in the wild-type control PMID:10639339; unspecified, classical genetics, glycerol and oleic acid (YPGO) containing media, oleate-induction absent, compared to 14-fold induction in the wild-type control PMID:8972187; unspecified, classical genetics, glycerol and oleic acid (YPGO) containing media, oleate-induction absent, compared to 8-fold induction in the wild-type control PMID:8972187; 2 more
- RPA49: null, classical genetics PMID:12374750
- STB5: null, classical genetics, nitrogen starvation, expression of ATG29 mRNA is significantly reduced in the null mutant during nitrogen starvation rela PMID:37345792; null, classical genetics, nitrogen starvation, while ALD6 mRNA expression is dramatically decreased during nitrogen starvation in wt cells it is fu PMID:37345792; null, classical genetics, nitrogen-replete, significant reduction in the expression of ALD6 mRNA in the null mutant in nutrient-rich conditions  PMID:37345792; 4 more
- RPC17: repressible, classical genetics PMID:10611227
- BUD21: repressible, classical genetics PMID:12068309; repressible, classical genetics PMID:15489292
- DBP6: repressible, classical genetics PMID:9528757
- NOC2: repressible, classical genetics PMID:23209026
- SEM1 (proteasome regulatory particle lid subunit SEM1): null, classical genetics, glucose, 2-fold or greater reduction in the expression of a HAP4 promoter driven lacZ reporter in glucose-gro PMID:33901283
- TAF6: conditional, classical genetics, elevated temperature (37°C) PMID:12840001
- CAT8: null, classical genetics, YPGL, decrease in the expression of gluconeogenesis genes (PCK1 and FBP1) in rich media containing a non-f PMID:33984024
- HPR1: null, classical genetics PMID:17960421
- PRP43 (DEAH-box ATP-dependent RNA helicase PRP43): reduction of function, classical genetics, reduced temperature (16°C) PMID:16382144
- TRM8: null, classical genetics, elevated temperature (37°C), 50% reduction in the levels of tRNA(Val)AAC in the null mutant after a 5 hr shift to 37°C PMID:38716877
